Organism: Homo sapiens
Source: DisGeNET, curated associations
Class: Disease or Syndrome

Associated genes (7):
- CPLANE1 (ciliogenesis and planar polarity effector complex subunit 1): score 0.75; CTD, GENOMICS_ENGLAND, ORPHANET, UNIPROT; 3 papers
- KIAA0753 (KIAA0753): score 0.31; ORPHANET; 1 papers
- PDE6D (phosphodiesterase 6D): score 0.30; ORPHANET; 1 papers
- TCTN3 (tectonic family member 3): score 0.30; ORPHANET; 1 papers
- TMEM216 (transmembrane protein 216): score 0.30; ORPHANET; 1 papers
- FAM149B1 (family with sequence similarity 149 member B1): score 0.30; ORPHANET; 1 papers
- KIF7 (kinesin family member 7): score 0.30; ORPHANET; 1 papers

Disease: OROFACIODIGITAL SYNDROME VI
UMLS: C2745997
